Organism: Sus scrofa
Source: Gene Ontology annotations
Aspect: biological process
Evidence codes: IBA biological aspect of ancestor; IEA electronic annotation

Genes annotated directly (4):
- BBC3 (BCL2 binding component 3): involved in, IEA
- LRRK2 (leucine rich repeat kinase 2): involved in, IEA
- SIRT6 (sirtuin 6): involved in, IEA
- COQ7 (coenzyme Q7, hydroxylase): involved in, IBA

GO term: determination of adult lifespan
The pathways that regulate the duration of the adult phase of the life-cycle of an animal.
Identifier: GO:0008340
Parent terms: is a multicellular organismal process
